Organism: Bos taurus
Source: Gene Ontology annotations
Aspect: biological process
Evidence codes: IEA electronic annotation; ISS sequence or structural similarity

Genes annotated directly (2):
- P2RY1 (purinergic receptor P2Y1): involved in, ISS; IEA
- P2RY6 (pyrimidinergic receptor P2Y6): involved in, IEA

Further genes annotated to more specific terms (3):
- LOC783879 (glutathione S-transferase mu 1)
- RYR2 (ryanodine receptor 2)
- RYR1 (ryanodine receptor 1)

GO term: cellular response to purine-containing compound
Any process that results in a change in state or activity of a cell (in terms of movement, secretion, enzyme production, gene expression, etc.) as a result of a purine-containing compound stimulus.
Identifier: GO:0071415
Parent terms: is a response to purine-containing compound
Child terms with annotated genes: cellular response to caffeine (3)
